MPO (Homo sapiens): relations recorded in curated interaction databases

MPO interacts with A2M (IntAct) [PMID 17174955]; ACTB (IntAct) [PMID 17174955]; AGPAT1 (BioGRID) [PMID 33961781]; ALB (BioGRID) [PMID 31536960]; ALPP (IntAct) [PMID 17174955]; APCDD1 (IntAct/BioGRID) [PMID 28514442, 33961781]; APOD (IntAct) [PMID 17174955]; ARL8B (IntAct) [PMID 17174955]; ASAH1 (IntAct) [PMID 17174955]; ATP5F1A (IntAct) [PMID 17174955]; ATP5F1B (IntAct) [PMID 17174955]; ATP6V0D1 (IntAct) [PMID 17174955]; ATP6V1A (IntAct) [PMID 17174955]; ATP6V1B2 (IntAct) [PMID 17174955]; AZU1 (IntAct) [PMID 17174955]; C3 (IntAct) [PMID 24355864]; C9 (IntAct) [PMID 24355864]; CAPN6 (IntAct) [PMID 17174955]; CAT (BioGRID) [PMID 31536960]; CCDC47 (IntAct/BioGRID) [PMID 30021884]; CCR1 (BioGRID) [PMID 33961781]; CD177 (IntAct) [PMID 21193407]; CFP (IntAct) [PMID 24355864]; CKMT1A (IntAct) [PMID 17174955]; CKMT1B (IntAct) [PMID 17174955].
MPO interacts with CLCN2 (BioGRID) [PMID 33961781]; CP (HPRD) [PMID 9097926]; CTSG (IntAct) [PMID 17174955]; CYP11A1 (IntAct) [PMID 17174955]; CYP19A1 (IntAct) [PMID 17174955]; CYP3A43 (BioGRID) [PMID 33961781]; DDOST (IntAct) [PMID 17174955]; DLST (IntAct) [PMID 17174955]; DYNLL1 (IntAct/BioGRID) [PMID 20360068]; EGFL8 (BioGRID) [PMID 33961781]; ELANE (BioGRID) [PMID 31536960]; ELOA2 (BioGRID) [PMID 33961781]; ERO1A (BioGRID) [PMID 33961781]; ESR2 (BioGRID) [PMID 29509190]; EYA1 (BioGRID) [PMID 28675297]; FBXW8 (BioGRID) [PMID 31343991]; FRMD1 (IntAct/BioGRID) [PMID 28514442, 33961781]; GAPDH (IntAct) [PMID 17174955]; GBA1 (IntAct) [PMID 17174955]; GLB1 (IntAct) [PMID 17174955]; GNG8 (BioGRID) [PMID 33961781]; GOLGA8A (BioGRID) [PMID 33961781]; GSK3B (IntAct/BioGRID) [PMID 30824926]; GUSB (IntAct) [PMID 17174955]; GYPA (IntAct) [PMID 26714302].
MPO interacts with GYPB (IntAct) [PMID 26714302]; HNRNPK (IntAct/BioGRID) [PMID 30021884]; HS1BP3 (BioGRID) [PMID 33961781]; HSPA5 (IntAct) [PMID 17174955]; HSPB1 (BioGRID) [PMID 31536960]; HSPD1 (IntAct) [PMID 17174955]; ICE2 (IntAct/BioGRID) [PMID 26186194, 28514442, 33961781]; IRAK2 (IntAct/BioGRID) [PMID 32707033]; ITLN2 (BioGRID) [PMID 33961781]; KLK10 (BioGRID) [PMID 33961781]; KPNA4 (IntAct) [PMID 22810585]; LRRC17 (BioGRID) [PMID 33961781]; LTF (BioGRID) [PMID 24981860]; MAEA (BioGRID) [PMID 33961781]; MAGEB4 (BioGRID) [PMID 33961781]; MAOA (IntAct) [PMID 17174955]; MYC (BioGRID) [PMID 29467282]; PHF21B (IntAct/BioGRID) [PMID 24981860]; PLB1 (IntAct/BioGRID) [PMID 28514442, 33961781]; PML (BioGRID) [PMID 34795231]; PPP2R2B (BioGRID) [PMID 33961781]; PRKX (BioGRID) [PMID 33961781]; PRTN3 (IntAct/BioGRID) [PMID 17174955, 24981860]; PTP4A2 (BioGRID) [PMID 36300783]; RAD21 (BioGRID) [PMID 22145905].
MPO interacts with RANBP9 (BioGRID) [PMID 35833506]; RHBDD1 (BioGRID) [PMID 33961781]; RNF40 (BioGRID) [PMID 24981860]; S100A8 (BioGRID) [PMID 31536960]; SCARB2 (IntAct) [PMID 17174955]; SLC25A5 (IntAct) [PMID 17174955]; SLC25A6 (IntAct) [PMID 17174955]; SLC4A1 (IntAct) [PMID 26714302]; SLITRK2 (BioGRID) [PMID 33961781]; SMIM8 (BioGRID) [PMID 33961781]; SRPK1 (IntAct/BioGRID) [PMID 32707033]; STK11 (BioGRID) [PMID 33961781]; STS (IntAct) [PMID 17174955]; STUB1 (IntAct) [PMID 32814053]; STX17 (BioGRID) [PMID 33961781]; TIFAB (IntAct) [PMID 32101751]; TIMM10 (BioGRID) [PMID 33961781]; TPP1 (IntAct) [PMID 17174955]; VDAC1 (IntAct) [PMID 17174955].
MPO is in a complex with CP (CORUM) [PMID 17511605]; LTF (CORUM) [PMID 17511605].